# venous insufficiency

Organism: Rattus norvegicus
Source: Rat Genome Database disease ontology annotations
Evidence codes: ISO sequence orthology

A vein disease that is characterized by impaired flow of blood through the veins.

Genes annotated directly (6):
- Col1a1 (collagen type I alpha 1 chain): ISO from ClinVar PMID:25741868
- Col1a2 (collagen type I alpha 2 chain): ISO from ClinVar PMID:25741868
- Gstt1 (glutathione S-transferase theta 1): susceptibility, ISO PMID:22766250
- Icam1 (intercellular adhesion molecule 1): susceptibility, ISO PMID:25495610
- Tgfb2 (transforming growth factor, beta 2): ISO from ClinVar PMID:25046559
- Trpv4 (transient receptor potential cation channel, subfamily V, member 4): ISO from ClinVar PMID:15152081

Further genes annotated to more specific terms (2):
Cat, Pecam1

Identifier: DOID:10128
Synonyms: peripheral venous insufficiency; Venous Insufficiencies
Parent terms: is a vein disease
Child terms with annotated genes: chronic venous insufficiency (2)
